# regulation of low-density lipoprotein particle clearance (GO:0010988)

Organism: Homo sapiens
Source: miEAA, GO Annotations indirect mature

microRNAs (26):
- hsa-miR-450a-5p
- hsa-miR-1229-3p
- hsa-miR-125b-5p
- hsa-miR-5571-5p
- hsa-miR-500b-3p
- hsa-miR-6511a-3p
- hsa-miR-577
- hsa-miR-649
- hsa-miR-615-3p
- hsa-miR-484
- hsa-miR-106b-3p
- hsa-miR-503-5p
- hsa-miR-6784-3p
- hsa-miR-149-5p
- hsa-miR-30c-5p
- hsa-miR-1260b
- hsa-miR-6511b-3p
- hsa-miR-15b-5p
- hsa-miR-23b-3p
- hsa-miR-192-3p
- hsa-miR-877-3p
- hsa-miR-590-3p
- hsa-miR-6862-3p
- hsa-miR-21-5p
- hsa-miR-328-3p
- hsa-miR-92a-3p
